# GRHL3 (grainyhead like transcription factor 3)

Organism: Homo sapiens
Source: ChEA3, GTEx co-expression library
Content: the 300 genes whose expression follows the factor's most closely across GTEx samples

Co-expressed genes (300):
CRYBG2 TMEM40 LYPD3 EVPL SULT2B1 GRHL1 TMEM79 RAB25 TACSTD2 RAET1E LAD1 PPL EPHA1 C6orf132 NCCRP1 PTK6 NMU GPR87 SACK1H SCEL PLEKHN1 S100A14 ZNF185 IVL MAB21L4
GJB5 PKP3 TTC22 GLTP SOX15 S100A16 CCDC120 SFN LY6D DSG1-AS1 EVPLL ENDOU RNF225 DSG3 TMPRSS11F EPS8L1 IQANK1 PGLYRP3 VSIG10L TRIM16 HES2 TPRXL MAL2 TPRG1 A2ML1
CLCA2 RHOV TMEM184A AQP3 ZDHHC13 CYSRT1 FAM135A LINC02178 KLK11 CNFN CRYBG1 EPHA2 NIPAL1 RARG NECTIN4 TGM1 RAB38 CERS3 ALDH3B2 PROM2 RNF222 CDCP1 EPHX3 LINC00958 C19orf33
GIPC1 BNIPL CARD14 IL1RN NECTIN1 CSTA SDC1 CAPNS2 IPPK C15orf62 RIPK4 BARX2 LINC02560 SLURP1 JUP EDAR TRIM29 TTLL12 ABTB3 GNA15 N4BP3 ZBTB7C CLIC3 FABP5 OVOL1
RHBDL2 SERPINB2 SERPINB13 RAET1L SMAGP SPINK5 ZNF750 SH3GL1 FGFBP1 SACK1C PHLDB3 CAPN1 CALML3 GSDMC DSC2 GID8 KLF5 KLK8 GJB2 PLD2 IGSF3 TMPRSS11GP SERPINB5 USH1G KLK10
ESRP1 MALL RELCH IL18 REEP4 RAPGEFL1 KRT5 KRT13 RAB11A ARF6 C1orf116 SOWAHC GPR157 CRABP2 VPS4B PAX9 IL20RB ZDHHC5 GBP6 PRRG4 CWH43 SPRR1A RCOR1 MUC21 FZD10
RAB10 IRF6 GSTP1 PGM2 RNF223 KRT78 MPZL2 SACK1G RHOD TMPRSS11BNL SPINT1 DAPL1 TP53AIP1 GRB7 ANXA1 EIF6 KRT4 TMEM154 SPRR3 CLTB IL36R OTOP3 STK24 RABGGTA SACK1A
SCRIB KLK13 SACK1B CSTB PRSS27 GJB6 GJB3 TGM3 RHCG MIR205HG PYM1 SRD5A1 ESRP2 SEMA3F PITX1 CD164L2 EPGN TMPRSS11A HNRNPA1P33 MPZL3 UGT1A7 ADH7 SLC61A1 DUSP7 DENND2C
PLA2G3 TP63 BICD2 NLRX1 S100A2 PADI1 TTC9 GRHL2 CAPN14 NIBAN2 DHRS1 PGLYRP4 SPRR1B PPP1R13L DGKA PHACTR4 PERP ADGRF4 TMPRSS11E SDR16C5 CBLC SLC27A4 HOXB1 WFDC21P DUOXA1
LPAR5 TMPRSS11B MAPK13 CRNN TECR TMOD3 PRDM1 EMP1 SLC39A2 ESPL1 RDH13 RCC2 TMEM254 ARHGEF5 EHF MREG CIMAP2 VAV3 GPR78 DEGS2 MAL CRCT1 DTX2 RAET1G KRT15
ATG9B TBX6 EPIST RAB27B MARK2 OR7E91P ZBTB5 CELSR1 TXN PPP2R2A DSC3 ALS2CL MAST4 PARD6G USP6NL ECM1 PKP1 INAVA LTB4R2 EREG PLEKHM1 STAP2 RASSF10 GGT6 PIGN
TMPRSS11D MAB21L3 TFAP2C PPP4R1 FAM110C LINC02487 KDF1 ZSWIM4 BAIAP2 WNT7B SGPL1 CRB3 SLC25A43 DAPP1 TMEM134 BMAL2 KLF3 RGS12 FUT6 AMMECR1 P2RY1 FBXW10B SPPL3 SCEL-AS1 SH2D3A
